# bacterial-type flagellum-dependent swarming motility

Organism: Escherichia coli K-12
Source: Gene Ontology annotations
Aspect: biological process
Evidence codes: IBA biological aspect of ancestor; IDA direct assay; IEA electronic annotation; IMP mutant phenotype

Bacterial-type flagellum-dependent cell motility in which the action of numerous flagella results in the smooth movement of a group of cells along a solid surface. Swarming motility is observed in groups of bacteria.

Genes annotated directly (17):
- ycdY (chaperone protein YcdY): acts upstream of or within, IMP PMID:17122336
- yehP (VWA domain-containing protein YehP): acts upstream of or within, IMP PMID:17122336 | involved in, IBA
- yneE (PF01062 family inner membrane protein YneE): acts upstream of or within, IMP PMID:17122336
- ydcZ (putative transport protein YdcZ): acts upstream of or within, IMP PMID:17122336
- ycdX (zinc-binding phosphatase YcdX): acts upstream of or within, IMP PMID:21965574 | involved in, IBA
- preA (dihydropyrimidine dehydrogenase (NAD(+)) subunit PreA): acts upstream of or within, IMP PMID:17122336
- fliL (flagellar protein FliL): acts upstream of or within, IMP PMID:18284590; IMP PMID:25714720 | involved in, IBA
- yfiR (DUF4154 domain-containing protein YfiR): acts upstream of or within, IMP PMID:17941710
- ybiA (N-glycosidase YbiA): acts upstream of or within, IMP PMID:17122336
- ydgA (DUF945 domain-containing protein YdgA): acts upstream of or within, IMP PMID:17122336
- ymfA (putative inner membrane protein YmfA): acts upstream of or within, IMP PMID:17122336
- cheZ (chemotaxis protein CheZ): acts upstream of or within, IDA PMID:30890609
- motA (motility protein A): involved in, IEA; IBA
- yfgJ (zinc ribbon domain-containing protein YfgJ): acts upstream of or within, IMP PMID:17122336
- pgrR (DNA-binding transcriptional repressor PgrR): acts upstream of or within, IMP PMID:17122336
- yqaA (DedA family protein YqaA): acts upstream of or within, IMP PMID:17122336
- yciG (stress-induced bacterial acidophilic repeat motifs-containing protein YciG): acts upstream of or within, IMP PMID:17122336

Genes annotated directly: involved in, IBA (7):
flgC, flgE, flgF, flgG, fliM, fliP, motB

Identifier: GO:0071978
Synonyms: bacterial-type flagellum-mediated cell swarming
Parent terms: is a bacterial-type flagellum-dependent cell motility
